Organism: Homo sapiens
Source: DSigDB
Evidence: approved drug, PubChem bioassay activity

Targets (2):
- TPO (thyroid peroxidase)
- HSPB1 (heat shock protein family B (small) member 1): Ratio Potency (uM) 10.9501 uM

Compound: methimazole
